SKOR1 (SKI family transcriptional corepressor 1)
Homo sapiens, ChEA3 tissue library, lung

Content: genes co-expressed with the factor in samples of this tissue

Co-expressed genes (300):
POU2F3, MYB, AVIL, DDX1, CHRNB2, ASCL2, SRL, MYCN, RIMBP2, RSPO4, NEB, NMU, TMPRSS3, BMX, POU2AF2, ESPN, NBAS, DPYSL3, KIF1A, UBE2QL1, CERS6, MNX1, CUX2, IRAG2, SHISA7,
HOXC4, IL17RB, RP11-555K2.2, RP11-640N20.6, PSD2, RP4-604G5.3, FOXN4, NMNAT2, TMEM229A, LRRC14B, RP11-83M16.4, SYT6, ACTL6B, MGAM2, HCN3, MAP7D2, HMX3, BRSK2, HMX2, PLEKHG5, RASD2, HES6, MAZ, CACNA1B, NKAIN1,
RBM38, NRXN2, RP11-844P9.2, SCRT1, CTD-2547E10.3, SEMA6C, TRPM5, AC136352.2, OR7E99P, HPCA, DSCAML1, GOLGA6L17P, KCNQ4, KDM4A, GPR12, GRIK5, RP11-566K19.11, RP11-834C11.12, OR7E55P, HOXA10, NXPH4, AZGP1P1, RP11-428P16.2, PPM1E, PTPRT,
KCNH2, CELF3, RP11-480O10.2, RAB39A, RP11-350D17.3, RIMS3, TLX1, ATF5, IGSF21, GDAP1L1, DGKZ, FAM120A2P, VENTXP5, RP11-462H3.2, ANKRD13B, CHAT, B4GALNT4, NUS1P2, PEX5L, CRHR2, ENHO, HOXD3, SELENOV, SLC17A8, NCAM1,
WASF1, SEPTIN3, PDZD4, KIF5A, EIF4BP2, XKR7, RP4-791C19.1, DPYSL5, CCDC92B, DLGAP3, CTC-281F24.5, CLPSL2, EN2, CDKN1C, IL13RA1, BMP7, RCBTB1, CLSTN2, ARHGAP33, CH507-396I9.7, SLC37A4, KRT40, OR7E126P, RP11-958N24.2, BTG4,
RP11-532L16.1, TNFRSF25, SLITRK1, ZSWIM9, USP28, SOHLH1, OGDHL, CTD-2022H16.3, GAL3ST3, TAFA3, LZTS1, PDX1, RASSF6, ARHGEF19, JPH3, BX842568.2, IGSF9, KCNC1, CCT5P1, PTBP1P, LA16C-60H5.7, SDHAP1, EFNA3, GDI1, TMEM178B,
LHFPL4, CHRM4, RP4-575N6.2, RP11-763B22.7, CDK5R2, TENM4, STMN3, CRMP1, RP11-447H19.1, RP11-1415C14.4, PODXL2, CHN2, TMEM179, MAPK8IP2, KCNH4, HLA-DPB2, CELSR3, RP11-710M11.1, HOXA9, CLRN3, RP11-589F5.4, TP73, JAG2, TMEM121B, SLC35F4,
HOXC6, OR8B7P, RP11-29O13.1, MEX3A, BSN, NEFH, AC073464.11, YBX1, RGS13, SEC63P2, LINGO1, MAPK8IP1, ARHGAP32, GAB2, MAST2, GLB1L2, TFDP1, TFAP2E, ART5, HEPACAM2, NTN5, HS6ST3, FAM222A, KCNJ4, TSHZ1,
HMGB1P1, DGKI, SMG7, ALKAL1, TAS1R1, ABCB10P1, ZNRF2P2, MARCKSL1, HOXC5, GFOD3P, VPS26B, ACTG1P19, FAM78B, CYP4F32P, SYP, RP11-312J18.5, PDZRN3, RPL7AP64, TAS1R3, ADGRL1, RSKR, SYNDIG1, PIDD1, SLIT1, FBXO41,
PELI2, SH2D6, RUNDC3A, CADPS, BRSK1, NCAPD3, MLXIP, CBFA2T3, MCM2, RP11-109N23.5, REC8, RP11-46I8.4, CTD-2501B8.1, DUX4L27, RP4-734P14.4, ZBTB45P2, AC008069.2, ACTG1P22, SCGB1D2, OLIG2, GNAT1, ELFN2, KLHDC7A, MTTP, GPC2,
KCNB2, CSAG2, SNX18P8, ALX3, C2CD4C, NFRKB, SALL2, PRRT4, ESPNP, EMILIN3, AC013470.6, CACNA1A, P2RX2, LOC102724560, CARMIL3, ATP2B3, MT3, SLC35F1, ELOVL2, SCRT2, ADAM22, FAT3, PSIP1, WNK2, POU3F2,
FEV, DLL3, RP11-21G15.1, NT5DC2, RECQL4, LMAN1L, GNG13, IRX1, ATP1A3, SRCIN1, MAGEA3, PDCL2, TMEM198, ASRGL1, UBE2SP2, CTD-2299E8.1, RCOR2, NASP, GRM5, RPL26P30, AMER2, RP11-603J24.7, MDC1, ANKRD20A2P, ISM2
